histoblast
Drosophila melanogaster, Alliance of Genome Resources curated wild-type expression

A progenitor cell found in the larval epidermis that produces the adult external abdomen. These cells are part of the larval epidermis, secrete cuticle and contribute to larval epithelial patterning. They can be distinguished from the larval epidermal cells due to their small size and the fact that they remain diploid (Martinez Arias, 1993).

Identifier: FBbt:00001789
Parent terms: is a somatic precursor cell; is a dorsal ectoderm derivative; part of histoblast nest

Genes expressed here (17):
- gce (germ cell-expressed bHLH-PAS): (wandering third instar larval stage, in situ reporter) PMID:28522854
- Nos (Nitric oxide synthase): (pupal stage, protein function) PMID:8929533; (third instar larval stage, protein function) PMID:8929533
- wg (wingless): (third instar larval stage, in situ reporter) PMID:9187141
- Met (Methoprene-tolerant): (wandering third instar larval stage, in situ reporter) PMID:28522854
- dpp (decapentaplegic): (prepupal stage P4(ii), in situ reporter) PMID:20226662; (prepupal stage P4(i), in situ reporter) PMID:20226662; 3 more
- esg (escargot): (embryonic stage 16, northern) PMID:1571289; (embryonic stage, in situ reporter) PMID:8375329; 10 more
- lola (longitudinals lacking): (embryonic stage 14, transcript expression) PMID:8050351; (embryonic stage 13, transcript expression) PMID:8050351; 3 more
- Btk (Bruton tyrosine kinase): (prepupal stage, RNA in situ) PMID:2129225
- mthl10 (methuselah-like 10): (embryonic stage 16, RNA in situ) PMID:22711569
- Jra (Jun-related antigen): (pupal stage P6, immunohistochemistry) PMID:20023169
- heca (headcase): (embryonic stage, RNA in situ) PMID:8575315; (larval stage, RNA in situ) PMID:8575315; 2 more
- caps (capricious): (embryonic stage, in situ reporter)
- ptc (patched): (third instar larval stage, in situ reporter) PMID:9187141
- hh (hedgehog): (third instar larval stage, in situ reporter) PMID:9187141
- CycE (Cyclin E): (third instar larval stage, immunohistochemistry) PMID:19355788
- ct (cut): (embryonic stage 12, in situ reporter) PMID:7789769
- crp (cropped): (third instar larval stage, RNA in situ) PMID:25888431
